MIR1236 (Homo sapiens): relations recorded in curated interaction databases

MIR1236 interacts with NUP43 (BioGRID) [PMID 26912792].